GO term: regulation of intracellular cholesterol transport
Species: Sus scrofa
Database: Gene Ontology annotations
Description: Any process that modulates the frequency, rate or extent of the directed movement of cholesterol within cells.
Identifier: GO:0032383
Parent terms: is a regulation of cholesterol transport; is a regulation of intracellular sterol transport
Regulates: regulates intracellular cholesterol transport
Child terms with annotated genes: negative regulation of intracellular cholesterol transport (1); positive regulation of intracellular cholesterol transport (2)
Aspect: biological process
Evidence codes: IEA electronic annotation

Genes annotated directly: involved in, IEA (4):
- ABCA2 (ATP binding cassette subfamily A member 2)
- ARV1 (ARV1 homolog, fatty acid homeostasis modulator)
- NUS1 (NUS1 dehydrodolichyl diphosphate synthase subunit)
- TMEM97 (transmembrane protein 97)

Further genes annotated to more specific terms (3):
PCSK9 LDLRAP1 PPARG
